Organism: Homo sapiens
Source: KEA3, STRING library
Content: functional partners from STRING

Associated proteins (1383):
A1BG-AS1, ABI1, ABI2, ABI3, ACADVL, ACE, ACTB, ACTG1, ADAM10, ADAM17, ADCY10, ADCYAP1R1, ADD1, ADD2, ADD3, ADGRB1, ADGRL3, AGA, AGER, AGFG1, AGRN, AHNAK, AIF1, AIF1L, AIFM1,
AKT1, ALB, ALG1, ALG11, ALG12, ALG1L1P, ALG1L2, ALG2, ALK, AMH, ANK2, ANK3, ANKHD1, ANKRD1, ANKRD17, ANKRD49, ANKS1B, ANPEP, ANXA2, ANXA5, AP5B1, APC, APC2, APLP1, APOA1,
APOE, APP, AR, ARF1, ARF3, ARF4, ARF5, ARF6, ARHGEF4, ARID3A, ARID3C, ARK2C, ARL1, ARL10, ARL11, ARL13B, ARL14, ARL15, ARL16, ARL17A, ARL17B, ARL3, ARL4A, ARL4C, ARL4D,
ARL5A, ARL5B, ARL5C, ARL6, ARL8A, ARL8B, ARL9, ARMC10, ARSL, ASGR1, ASIC2, ASPM, ATAD2B, ATCAY, ATG4A, ATG4B, ATG4C, ATG4D, ATP11C, ATP1A2, ATP1B2, ATP6V0A2, ATR, ATRX, ATXN2,
ATXN2L, AXIN1, AXIN2, AXL, AZI2, BAALC, BACE1, BACE2, BANF2, BAZ2B, BCAN, BCAR1, BCL2L1, BCL3, BDNF, BIRC3, BIRC6, BLNK, BMP10, BMP15, BMP2, BMP3, BMP4, BMP5, BMP6,
BMP7, BMP8A, BMP8B, BPTF, BRD2, BRD3, BRD4, BRD8, BRDT, BRF1, BRSK2, BST2, BUB1B-PAK6, C1orf210, C1QB, C2, C3, C4A, C4B, C8A, C8B, CABP1, CABP2, CABP7, CACNA1A,
CACNG7, CALB1, CALB2, CALN1, CALR, CAMK2A, CAMK2B, CAMKV, CAMTA1, CAMTA2, CAP2, CAPN1, CAPN2, CAPN3, CAPNS1, CARD16, CARD17P, CASC3, CASK, CASKIN1, CASKIN2, CASP1, CASP3, CASP8, CAT,
CATSPER2, CBL, CBLB, CBLC, CCL2, CCL3, CCL5, CCND1, CCPG1, CCR2, CCR5, CD19, CD209, CD247, CD274, CD28, CD300A, CD300LF, CD34, CD4, CD40, CD40LG, CD44, CD47, CD5,
CD6, CD68, CD80, CD86, CDAN1, CDC34, CDC42, CDH1, CDH2, CDKN2A, CECR2, CEP135, CEP170, CEP57, CERS1, CFB, CFC1, CFC1B, CFI, CFL1, CFL2, CHKA, CHKB, CHMP3, CHRNA4,
CHRNB3, CHST4, CISH, CLC, CLEC10A, CLEC4A, CLEC4G, CLEC4M, CLEC5A, CLINT1, CLIP4, CLU, CNKSR1, CNKSR2, CNTN2, CNTRL, COQ4, CORIN, COX5A, CPAP, CPLANE2, CREB1, CREBBP, CRK, CRKL,
CRP, CSF1, CSF1R, CSF2, CSHL1, CSNK2B, CSRNP1, CTBP1, CTLA4, CTNNA2, CTNNB1, CTSB, CTSL, CTTNBP2, CX3CL1, CX3CR1, CXCL10, CXCL12, CXCL8, CXCR4, CYCS, CYP11B1, CYP3A4, CYTH1, CYTIP,
DAAM2, DAB1, DAB2, DCAF8, DCX, DDR2, DDT, DDX17, DDX41, DECR1, DEDD, DERA, DERL1, DERL2, DERL3, DGKA, DGKB, DHX9, DICER1, DIRAS1, DIRAS2, DIRAS3, DIXDC1, DLG2, DLG4,
DLG5, DMC1, DNAI7, DNAJC18, DNAJC27, DNAJC6, DNM1, DNM2, DNTT, DOCK1, DOK1, DOK2, DOK3, DOK4, DOK5, DOK6, DOK7, DPM1, DPT, DRD2, DSG4, DSTN, DUSP1, DUSP16, DUSP26,
DUSP9, DVL1, DVL2, DVL3, DYSF, ECE1, EEF1A1, EFNA1, EFNA2, EFNA3, EFNA4, EFNA5, EFNB1, EFNB2, EFNB3, EGF, EGFLAM, EGFR, EGR1, EGR2, EIF2AK3, EIF4G2, ELF3, ELMO1, ELMO2,
ELMO3, EMID1, EN1, EN2, ENAH, ENO2, ENTREP2, EPCAM, EPHA1, EPHA4, EPHA6, EPHA7, EPHB2, EPHB6, EPM2A, EPS15, EPS15L1, ERAS, ERBB2, ERBB3, ERBB4, ERLEC1, ERVW-1, ESR1, ETNK1,
ETNK2, EVL, EXOC1, EXOSC1, EYS, EZH2, F2, FABP7, FAIM2, FAM174C, FAM187A, FAS, FCHSD2, FDXR, FGF13, FGF2, FGFR1, FGFR2, FGFR3, FGFR4, FKBP10, FKBP11, FKBP14, FKBP15, FKBP1A,
FKBP1B, FKBP1C, FKBP2, FKBP3, FKBP4, FKBP5, FKBP6, FKBP7, FKBP8, FKBP9, FLT1, FLT3, FLT4, FMN1, FMN2, FMNL1, FN1, FOS, FOXB1, FOXK1, FOXP3, FRAS1, FRAT1, FRAT2, FRMPD2,
FRS2, FRS3, FURIN, FYN, GABRR3, GAD1, GAD2, GAK, GAPDH, GAS6, GAS7, GATA1, GATA3, GATA4, GATA6, GBA1, GDF1, GDF10, GDF11, GDF15, GDF2, GDF3, GDF5, GDF6, GDF7,
GDF9, GEM, GFAP, GGCX, GGT1, GJA1, GJA8, GLA, GLIPR1, GLIS3, GLRB, GLS, GLT8D1, GNRH1, GOLM2, GOLPH3, GOPC, GP1BA, GP2, GPC1, GPI, GPM6B, GPN2, GPR137B, GPR143,
GPR148, GPT, GRAP, GRAP2, GRAPL, GRB2, GRIA1, GRIA2, GRIA3, GRIA4, GRID2, GRID2IP, GRIN1, GRIN2A, GRIN2B, GRIP1, GRIP2, GRM1, GRM3, GRM4, GRM5, GRN, GTPBP1, GUK1, GULP1,
GYS1, GYS2, H1-1, H1-5, H2BC21, H3-7, H3C3, H3C4, H3C8, H4C1, H4C11, H4C12, H4C13, H4C14, H4C15, H4C16, H4C2, H4C3, H4C4, H4C5, H4C6, H4C8, H4C9, HACE1, HADHA,
HAVCR2, HCCS, HDLBP, HECW1, HELZ2, HERC3, HGF, HGS, HHEX, HMGB1, HPCA, HPCAL1, HPCAL4, HRAS, HRH3, HSP90AA1, HSP90AB1, HSP90B1, HSPA12A, HSPA4, HSPA5, HSPB1, HSPB2, HSPB3, HSPBP1,
HSPG2, HTR5A, HUNK, ICAM1, ICAM3, IFIH1, IFNAR1, IFNB1, IFNG, IFT122, IGDCC3, IGF1, IGF1R, IGF2, IGHV3-11, IGHV3-15, IGHV3-43D, IGHV4-38-2, IGLL5, IKBKE, IKBKG, IL10, IL13, IL15, IL16,
IL1B, IL2, IL4, IL6, ILKAP, INHA, INHBA, INHBB, INHBC, INHBE, INPP5B, INPP5D, INPP5E, INPP5J, INPP5K, INPPL1, INS, INS-IGF2, INSR, INSRR, IRAK3, IRF1, IRF3, IRGC, IRS1,
IRS2, IRS4, ISG15, ITGA5, ITGAE, ITGAM, ITGAX, ITGB3, ITPKA, ITPKB, ITPKC, ITSN1, ITSN2, JMJD6, JUN, KAZN, KCNH2, KCNIP1, KCNIP3, KCNQ2, KCNT1, KCNT2, KDM6A, KDM6B, KDR,
KIAA1549L, KIAA1614, KIF16B, KIF17, KIF1A, KIF1B, KIF21A, KIF24, KIF2A, KIF2B, KIF2C, KIF3A, KIF3C, KIF5A, KIF5B, KIF5C, KIT, KLF4, KLK3, KLK4, KMT2A, KRAS, KRT10, KRTAP5-9, LBR,
LCTL, LEFTY1, LEFTY2, LGALS3, LGR5, LINGO1, LMTK2, LMTK3, LNX1, LNX2, LOC102724560, LONRF2, LPAR1, LRBA, LRFN2, LRFN5, LRGUK, LRIT1, LRIT3, LRP1, LRRC15, LRRC3B, LRRC49, LRRC4B, LRRC4C,
LRRC57, LRRK2, LRRTM1, LRRTM3, LRTM2, LSM5, LTB4R, LTB4R2, LTK, LXN, MAG, MAGI1, MAGI2, MAGI3, MAP1B, MAP2K1, MAP2K2, MAP2K4, MAP2K5, MAP2K7, MAP3K15, MAP3K5, MAP3K6, MAPK1, MAPK11,
MAPK12, MAPK13, MAPK14, MAPK15, MAPK3, MAPK4, MAPK6, MAPK7, MAPT, MAST1, MBL2, MBP, MBTPS1, MEF2C, MEGF10, MELK, MERTK, MET, METAP1, METAP1D, MFGE8, MGA, MGAM, MGAT5B, MIB1,
MIB2, MICU1, MITF, MMD, MMP9, MOG, MON2, MPDZ, MPP2, MRAP, MRAS, MRO, MRPL16, MRPL45, MST1R, MSTN, MSTO1, MT-ND2, MTF1, MTOR, MUSK, MX1, MXI1, MYC, MYD88,
MYOF, MYSM1, MZF1, NACC2, NALF2, NANOG, NAP1L2, NAP1L3, NAPB, NBEA, NCALD, NCAN, NCK1, NCK2, NCKAP1, NCOA6, NCS1, NDNF, NEDD4, NEDD4L, NEDD9, NES, NFKBIA, NGF, NHERF1,
NHERF2, NHERF4, NIM1K, NLRP3, NME3, NME8, NODAL, NOMO1, NOMO2, NOMO3, NOTCH1, NPC1, NPC1L1, NPS, NR0B2, NR1H4, NR3C1, NRAS, NTF3, NTF4, NTPCR, NTRK1, NTRK2, NTRK3, NTSR2,
NUMB, NUMBL, OCRL, OGT, OPCML, OS9, PAF1, PAG1, PAK1, PAK2, PAK3, PAK4, PAK5, PARD3, PARD3B, PARD6A, PARD6B, PARD6G, PARP1, PARPBP, PASK, PATJ, PAX6, PCDH15, PCSK1,
PCSK5, PCSK6, PCSK7, PDCL2, PDGFRB, PDIA6, PDLIM1, PDP1, PDP2, PDPK1, PDSS1, PDZD11, PDZD2, PDZD7, PDZK1, PDZRN3, PDZRN4, PECAM1, PELI1, PELI2, PELI3, PGR, PHC3, PHGDH, PHIP,
PHLPP2, PIDD1, PIGA, PIK3CA, PIK3CB, PIK3CG, PIK3R1, PIM1, PIM2, PIM3, PKLR, PKM, PLA2G15, PLAC8, PLCB1, PLCB2, PLCB3, PLCB4, PLCD1, PLCD3, PLCD4, PLCE1, PLCG1, PLCG2, PLCH1,
PLCH2, PLCL1, PLCL2, PLCZ1, PLD1, PLD2, PLEKHF1, PLEKHG4, PLEKHG4B, PLEKHG5, PLP1, PNMA2, PNMT, POFUT2, POLR3H, POTEF, POU3F3, POU3F4, POU4F1, POU5F1, POU6F2, PP2D1, PPEF1, PPEF2, PPIP5K2,
PPM1A, PPM1B, PPM1D, PPM1E, PPM1F, PPM1G, PPM1K, PPM1L, PPM1N, PPP1CA, PPP1CB, PPP1CC, PPP1R14B, PPP2CA, PPP2CB, PPP2R2C, PPP2R5A, PPP2R5B, PPP2R5C, PPP2R5D, PPP2R5E, PPP3CA, PPP3CB, PPP3CC, PPP4C,
PPP5C, PPP5D1P, PPP6C, PPTC7, PRDM10, PRICKLE3, PRICKLE4, PRKAA1, PRKAA2, PROKR2, PROS1, PRRC2B, PRSS12, PSD2, PSEN1, PSMA6, PTEN, PTK2, PTPN1, PTPN11, PTPN12, PTPN13, PTPN14, PTPN18, PTPN2,
PTPN20, PTPN21, PTPN22, PTPN23, PTPN3, PTPN4, PTPN5, PTPN6, PTPN7, PTPN9, PTPRA, PTPRB, PTPRC, PTPRD, PTPRE, PTPRF, PTPRG, PTPRH, PTPRJ, PTPRK, PTPRM, PTPRN, PTPRN2, PTPRO, PTPRQ,
PTPRR, PTPRS, PTPRT, PTPRU, PTPRZ1, PVALB, PXN, PYDC1, RAB11A, RAB11B, RAB12, RAB14, RAB25, RAB2A, RAB2B, RAB39A, RAB39B, RAB42, RAB4A, RAB4B, RAB5A, RAB7A, RAB7B, RABGEF1, RABL2A,
RABL2B, RAC1, RAC2, RAC3, RAD51, RAD51B, RAD51C, RAD51D, RADIL, RALA, RALB, RANBP9, RAP1A, RAP1B, RAP2A, RAP2B, RAP2C, RASD1, RASD2, RASGEF1B, RASGRF1, RASGRP1, RASGRP3, RASL10A, RASL10B,
RASL11A, RASL11B, RASL12, RBBP8, RBFOX3, REM1, REM2, RERG, RERGL, RESP18, RET, REXO2, RFX4, RGS1, RGS10, RGS11, RGS12, RGS13, RGS14, RGS16, RGS17, RGS18, RGS19, RGS2, RGS20,
RGS21, RGS3, RGS4, RGS5, RGS6, RGS7, RGS8, RGS9, RHAG, RHBDL3, RHEB, RHEBL1, RHO, RHOA, RHOB, RHOBTB1, RHOBTB2, RHOBTB3, RHOC, RHOD, RHOF, RHOG, RHOH, RHOJ, RHOQ,
RHOT1, RHOT2, RHOU, RHOV, RIGI, RIT1, RIT2, RMND5A, RMND5B, RNASE3, RND1, RND2, RND3, RNF111, RNF151, RNF41, RORA, ROS1, RP9, RPL10, RPL10L, RPL27, RPS6KB1, RRAD, RRAS,
RRAS2, RSPO2, RYK, S100B, SAMD5, SAMSN1, SASH1, SASH3, SCAP, SCARF1, SCD5, SCLY, SCN1A, SCN2A, SCN8A, SEC61B, SEMA6C, SERTAD1, SERTAD3, SEZ6L2, SF3B3, SFN, SFRP4, SGK3, SH2D1A,
SH2D1B, SHANK1, SHANK2, SHBG, SHC1, SHC2, SHC3, SHC4, SHH, SIGLEC1, SIL1, SIRPA, SKP1, SLC11A1, SLC11A2, SLC12A2, SLC17A5, SLC17A6, SLC17A7, SLC18A3, SLC1A2, SLC22A7, SLC24A2, SLC24A5, SLC27A5,
SLC27A6, SLC2A1, SLC2A4, SLC2A9, SLC38A5, SLC44A2, SLC44A4, SLC44A5, SLC50A1, SLC5A7, SLC67A1, SLC9A2, SLC9A4, SLIT1, SLURP1, SMAD2, SMDT1, SMURF1, SMURF2, SNAI1, SNAI2, SNCB, SNRPE, SOCS1, SOCS2,
SOCS3, SOCS4, SOCS5, SOCS6, SOCS7, SOD2, SOS1, SOX10, SOX2, SP6, SPATA32, SPG11, SPI1, SPNS1, SPP1, SPPL3, SPRY1, SRC, SRPX2, SST, STAB2, STARD9, STAT1, STAT2, STAT3,
STAT4, STAT5A, STAT5B, STAT6, STK11, STK32A, STK32B, STK32C, STK40, STRC, STS, STXBP5L, STXBP6, STYK1, SUGP2, SUPT20H, SV2A, SYNJ1, SYNJ2, SYNJ2BP, SYNRG, SYP, TAB1, TAF7, TAF7L,
TAGLN3, TAMALIN, TBKBP1, TBL1XR1, TBPL1, TECRL, TEK, TERT, TESC, TFPI, TFRC, TGFB1, TGFB2, TGFB3, TGM2, TH, THBS1, THY1, TIE1, TIMD4, TIMELESS, TJP1, TLR1, TLR10, TLR2,
TLR3, TLR4, TLR5, TLR6, TLR7, TLR8, TLR9, TMEM120A, TMEM266, TMPRSS15, TNF, TNFRSF11A, TNNT1, TNS1, TNS2, TOX, TP53, TP53RK, TPR, TRAF1, TRAF2, TRAF3, TRAF4, TRAF5, TRAF6,
TRAF7, TRAP1, TRAPPC11, TRIB1, TRIB2, TRIB3, TRIL, TRIM23, TRIM24, TRIO, TSLIG2, TSSK1B, TSSK2, TSSK3, TSSK4, TSSK6, TTN, TUB, TULP1, TUSC3, TWIST1, TYR, UAP1, UAP1L1, UBE2A,
UBE2B, UBE2C, UBE2D1, UBE2D2, UBE2D3, UBE2D4, UBE2E1, UBE2E2, UBE2E3, UBE2G1, UBE2I, UBE2J1, UBE2K, UBE2L3, UBE2L6, UBE2N, UBE2O, UBE2R2, UBE2S, UBE2T, UBE2U, UBE2W, UBE2Z, UBR1, UBR4,
UGP2, UHMK1, UMOD, UNK, UPF1, USH1C, USP32, VASP, VAV1, VAV2, VAV3, VCL, VCP, VEGFA, VPREB1, VPS35, VSNL1, VWF, WAS, WASL, WDFY2, WDR38, WDR64, WDTC1, WHRN,
WNT5A, WNT8B, WT1, XIAP, XKR8, XRCC3, YAP1, YBX3, YES1, YWHAB, YWHAE, YWHAG, YWHAH, YWHAQ, YWHAZ, ZCCHC13, ZEB1, ZFP36, ZFP36L2, ZFYVE1, ZFYVE19, ZIC1, ZIC2, ZNF224, ZNF280B,
ZNF436, ZNF44, ZNF501, ZNF569, ZNF622, ZNF629, ZNF654, ZSCAN1

Kinase: TYRO3 (TYRO3 protein tyrosine kinase)
